Microcystis sp. CCAP 1450/13: curated Gene Ontology annotations
Source: UniProt-GOA
Evidence codes: EXP inferred from experiment

gas vesicle (cellular component, GO:0031411)
- gvpC (Gas vesicle protein C): located in, EXP PMID:1527496
